FOXB2 (forkhead box B2)
Homo sapiens, ChEA3 tissue library, innate immunity

Content: genes co-expressed with the factor in samples of this tissue

Co-expressed genes (300):
STUM, HOXC12, ZFHX3, HAO1, ATP7B, PROB1, PLA2G2D, MBOAT4, DUX4L9, MRPS6P4, CTC-273B12.7, NDUFS5P5, NSRP1P1, ARL2BPP7, C2orf78, ANKRD30BL, CHMP4BP1, SPATA31A3, YBX1P7, IFNA22P, OR7E116P, OR51A8P, IGHVII-51-2, KPRP, NF1P9,
SPEM2, GRAMD4P4, RP11-471G13.5, MUC2, RP13-347D8.1, FEZF2, MED6P1, PPP1R26P2, NTSR2, CTSLP8, CT47B1, RP1-90J20.10, RP11-588D3.1, H2AC19, RPS2P25, NXPE1, IGKV3-34, SEPTIN14P24, OR4A10P, HMGN1P6, RP3-431P23.2, RP11-362B23.1, PRAMEF9, MRM3P1, NDUFB4P7,
AC006960.5, RP11-449I17.9, OR1M4P, H2BC1, OR7E25P, RP11-1379J22.7, ZNRF2P3, WARS1P1, RP11-396C23.3, OR7E87P, RP11-632K21.7, SERF1AP1, RP11-528M18.3, RPL29P32, RP11-567O18.1, RP5-1173P7.1, VN1R96P, OR13C2, RP11-255M6.1, IFNWP5, SAMD13, RP11-170L3.6, FXYD4, RP11-19P22.2, UMOD,
CTB-158E9.2, CTD-3073N11.5, NANOGNBP3, RP11-39H3.1, IFNA2, DRC11L, NDUFA3P6, DOCK11P1, OR8B7P, S100A7A, RP4-620E11.5, OR7C1, AC109815.2, AC018892.3, KRTAP25-1, PIGPP4, RPS6P12, AC144838.3, RP11-529J17.3, KB-1592A4.16, IFNA6, RP11-747H7.1, VN2R3P, OR10J8P, OR4F28P,
HMGB1P17, PIGPP2, CTB-10G5.1, MFRP, RP11-535I24.2, RP11-72M10.8, RP11-137P24.5, HMGN1P32, RP11-402G3.5, SEPTIN14P4, IFNWP18, KRT18P49, OR51F1, AKIRIN1P1, DDX43P3, TBC1D3P7, MED28P6, RP11-548K12.2, RP11-129O7.2, KRTAP4-3, CTAGE6, CH507-152C13.3, CT47A6, RP11-1060J15.5, CTD-3020H12.3,
H4C11, IFNWP9, CRPP1, OR6P1, RP11-313I2.8, MTND4P2, AC124944.4, GALNT3, NR5A2, BNIP3P35, SCT, MRPL57P8, RP11-932O9.3, FOXI2, AF228730.8, MRPS35P3, MAGEA1, AC009237.16, CTC-344H19.6, RP11-986E7.2, FAM90A11, ABCB10P4, PPEF2, RPS20P21, AC074141.3,
SACK1A, AF238378.7, CTC-559E9.12, MSGN1, IKZF2, KRTAP10-1, RP5-1116H23.1, NCAPGP2, NIP7P1, MTND2P11, H2BW2, RP11-313I2.10, RP11-646E18.3, RP11-385J1.3, AC073621.2, RP1-288M22.1, RP11-88L20.1, RP5-1033H2.1, OR2B11, HOMER1, SCAND3P1, MTND1P29, RP1-8B22.2, IFNA8, MTND3P9,
ENPP7P13, OR1S2, ZNF75A, OR4K5, OR4C5, RP11-232D9.2, OR4D7P, SCGB1D5P, SSX6P, FRG2IP, OR4K1, GOLGA2P9, SRD5A3P1, PLLP, NAP1L6P, HTR3E, AC006160.8, PPP1R2C, MUCL3, CTD-2557P19.4, RP11-122C5.2, OR7D1P, EPPIN-WFDC6, OR52E8, PCED1CP,
GLRX5, RP11-241I20.5, PCMTD1P3, HINT2P1, LLNLF-136C3.1, RP11-275I14.2, KLK3, IFNA17, OR4K3, FAM201B, MTND2P13, TMEM267, FAM47C, DUX4L20, DUX4L22, DUX4L23, DUX4L24, RP11-432M8.6, RP4-657M3.2, RP11-683L23.6, RP11-529O20.2, GSG1L, IGHJ2P, NRSN1, DEFB108C,
RP11-359P14.3, AC005176.3, ABCB10P1, IGKV3D-34, SCML2P1, POTEM, RP3-491M17.1, AC114755.2, SNX18P27, OR7E35P, CTD-2593A12.3, CMB9-22P13.1, QTRT1P1, TRIM51HP, CH507-254M2.6, CYP2G1P, RP11-305A4.5, ASAH2B, SNURFL, AC018634.9, RP11-19J5.1, OR2J1, RP11-9G10.1, METTL21A, ACTN4P2,
HRNR, RP11-180P8.4, MRPS5P3, ADIG, KLF8P1, RP11-47A17.2, IFNA7, OR6X1, RPS17P11, IL12A, RP11-344N17.12, ANKRD60, RP11-101P17.14, LLPHP1, ONECUT1, IFNA11P, LGI4, SSX9P, ARHGAP23P1, RP11-69H7.4, KCNH5, GLYATL1B, TAAR4P, RP11-408E5.4, VN2R9P,
KRTAP5-7, RP11-499P1.1, LRRC26, RP11-366M4.18, TRIM64C, RP11-449D8.3, PRDM1, OR6C69P, ERVW-2, NIFKP9, SLC22A8, RNF115, OTOL1, DLX5, H4C4, GSX2, TMEM144, CTD-2358C21.2, RPL12P45, RP1-43O17.2, PRAMEF31P, RP11-578F21.4, CTA-21C21.1, SLC35G5, MACC1
